cell surface receptor signaling pathway
Saccharomyces cerevisiae S288C, Gene Ontology annotations

The series of molecular signals initiated by an extracellular ligand binding to a receptor located on the cell surface. The pathway ends with regulation of a downstream cellular process, e.g. transcription.

Identifier: GO:0007166
Synonyms: cell surface receptor linked signal transduction; cell surface receptor linked signaling pathway; cell surface receptor linked signalling pathway
Parent terms: is a signal transduction
Child terms with annotated genes: cytokine-mediated signaling pathway (1)
Aspect: biological process
Evidence codes: IMP mutant phenotype

Genes annotated directly (1):
- LEM3 (Lem3p): involved in, IMP PMID:11063677

Further genes annotated to more specific terms (1):
- BPH1 (Bph1p)
